# Validated transcriptional targets of TAp63 isoforms

Organism: Mus musculus
Source: NCI-Nature Pathway Interaction Database, Enrichment Map gene sets
Note: members projected from human orthologs

Genes (46):
Nqo1, Evpl, Abl1, Smarcd3, Shh, Vdr, Trp63, Pml, Cdkn1a, Dhrs3, Sp1, Hbp1, Gdf15, Ogg1, Spata18, Serpinb5, Wwp1, Gadd45a, Itgb4, Itga3, Prkcd, Tfap2c, Cdkn2a, Fdxr, Ep300,
Fas, Jag1, Ada, Flot2, Perp, Btrc, Cables1, Ssrp1, Bax, Egr2, Chuk, Mdm2, Ikbkb, Plk1, Traf4, Itch, Gpx2, Aen, Igfbp3, Mfge8, Clca2
